# Sodium/calcium exchangers

Organism: Homo sapiens
Source: Enrichr library BioPlanet 2019
Set type: genes taking part in a curated pathway
Resource: https://tripod.nih.gov/bioplanet/

Genes (9):
- SLC24A1 (solute carrier family 24 member 1)
- SLC24A2 (solute carrier family 24 member 2)
- SLC24A3 (solute carrier family 24 member 3)
- SLC24A4 (solute carrier family 24 member 4)
- SLC24A5 (solute carrier family 24 member 5)
- SLC8A1 (solute carrier family 8 member A1)
- SLC8A2 (solute carrier family 8 member A2)
- SLC8A3 (solute carrier family 8 member A3)
- SLC8B1 (solute carrier family 8 member B1)
